Organism: Homo sapiens
Source: Human Protein Atlas

Genes (71):
CMKLR1, CABP4, PLCB2, CD300A, CRYBB1, CCR1, C1QA, IGSF6, LILRB1, HRH1, BTK, TIPE2, EBI3, LILRB5, LPAR5, MPEG1, GPR82, FPR3, SPIC, RAB39A, KCNJ10, PTPRO, CTSS, P2RY13, UCP2,
NFAM1, AIF1, RNASE6, TFEC, ADAP2, FOLR2, PRKCB, FGD2, CSF1R, DOK2, ARHGAP30, TMC6, TIMD4, TYROBP, LILRA2, VAV1, SPSB4, CD84, KCNK13, TMEM63C, CD209, SIGLEC16, IL18, SNX20, SLC37A2,
NCKAP1L, CPVL, GPR34, CYBB, CD5L, LY86, C1QC, POU2F2, MARCO, VSIG4, C1QB, CD180, MS4A7, ADORA3, FCGR3A, LST1, GFRA2, SIGLEC1, CD33, GPR85, LIMD2

Gene class: Liver - Kupffer cells (cell type enriched in tissue)
